# ESR1 (estrogen receptor 1) (part 11 of 12)

Organism: Homo sapiens
Source: UniBind robust binding sites
Method: ChIP-seq peaks with a well-placed motif match, within 1000 bases of a transcription start site; from most of the collection's experiments

Genes with a site, most supported first, continued:
LINC01629, AC007686.4, ENSG00000289347, AC007375.3, LOC100422225, ENSG00000258668, AC009396.2, DIO2, DIO2-AS1, ENSG00000271656, ENSG00000205579, EEF1A1P2, ENSG00000289442, AL355095.1, AL049775.3, AL359237.1, RNU6-835P, AL133279.2, KCNK10, RNU4-22P, ENSG00000258380, ENSG00000230997, EFCAB11, ENSG00000259053, RPS18P2,
TTC7B, RNU7-30P, ENSG00000258446, AL133240.1, SLC24A4, LINC02287, FAM181A, FAM181A-AS1, SERPINA4, SERPINA5, ENSG00000240914, LINC02318, ENSG00000275033, TUNAR, AL355102.5, AL137786.2, AL137786.3, LINC02304, ENSG00000258511, AL132719.1, AL162151.3, ENSG00000289137, HHIPL1, RPS2P3, DEGS2,
AL157871.6, DLK1, MIR2392, MIR770, ENSG00000275134, SNORD113-4, SNORD114-16, SNORD114-15, SNORD114-17, SNORD114-28, SNORD114-27, LOC124903421, AL355836.2, ENSG00000259088, ENSG00000259161, AL118558.4, AMN, SNORA28, CKB, RD3L, AL512357.2, AL583810.2, GPR132, LOC124903398, NUDT14,
ENSG00000257622, RPS20P33, MTA1, MTA1-DT, ENSG00000230157, ENSG00000234402, IGHG4, ENSG00000253364, MIR4539, IGHJ3P, IGHD3-22, IGHD3-16, IGHD1-7, RPS8P1, IGHV3-6, IGHV3-7, IGHVII-15-1, IGHV1-17, IGHV1-18, AC247036.1, IGHV7-27, IGHV4-30-2, IGHV4-34, IGHV4-39, ENSG00000228757,
IGHV3-41, ENSG00000228966, ENSG00000253808, IGHV4-55, IGHV1-58, ENSG00000223506, ENSG00000270961, CHEK2P2, HERC2P2, ENSG00000259425, ENSG00000291163, GOLGA6L2, ENSG00000259905, AC090983.1, ENSG00000242088, SNORD64, PWAR5, SNORD108, ENSG00000224078, SNORD116-18, SNORD116-19, SNORD115-9, SNORD115-8, SNORD115-19, SNORD115-20,
SNORD115-21, GOLGA6L7, AC107980.1, AC111152.2, WHAMMP4, ENSG00000289083, ENSG00000289397, LINC03034, ENSG00000223509, LINC02256, SCG5, AC123768.5, SCG5-AS1, GREM1, LOC124900367, ENSG00000288726, RYR3-DT, ENSG00000259917, ENSG00000261304, ACTC1, ENSG00000259397, ENSG00000259217, AC078909.1, LINC02345, ENSG00000259380,
ENSG00000259192, AC023908.1, LOC105370787, AC021755.3, PAK6-AS1, ENSG00000279409, ANKRD63, RNA5SP392, AC020661.4, TYRO3, ENSG00000270702, EHD4-AS1, SNAP23, ENSG00000246283, AC090510.4, KRT8P50, FDPSP4, TGM5, CKMT1B, RNU6-610P, CATSPER2, RNU6-354P, MFAP1, ENSG00000250130, ENSG00000259231,
TERB2, DUOX1, DUOXA1, ENSG00000235390, SNORA41B, AC091074.2, ATP8B4, ENSG00000242737, AC073964.1, MIR4713, MIR7973-1, MIR7973-2, AC066613.1, RPS13P8, ENSG00000231169, UNC13C, ENSG00000261072, AC068726.1, LINC00926, ENSG00000260870, ENSG00000259285, MTND4LP23, MTND3P12, MTCO3P23, LOC100289091,
ENSG00000259750, RPL21P117, LOC101928850, ENSG00000271195, LOC100287243, FBXL22, ENSG00000259589, ENSG00000248415, ENSG00000239465, RNU6-549P, RASL12, KBTBD13, AC013553.4, ENSG00000243404, SNORD16, SNORD18A, LINC01169, LETM1P1, SMASR, ENSG00000259246, SKOR1, ITGA11, MIR4312, AC027088.5, ENSG00000289525,
ENSG00000259532, KRT8P9, ENSG00000278408, GRAMD2A, TMEM202, ENSG00000259440, PML, ISLR, ENSG00000286696, CYP1A2, LMAN1L, AC113208.5, ANP32BP1, AC019294.3, MIR4313, ISL2, ENSG00000261232, ENSG00000259565, LINGO1-AS1, ENSG00000280359, LOC646938, AC021483.1, BCL2A1, LINC00927, ENSG00000270919,
MIR5572, AC103858.2, TMC3, ENSG00000289703, GOLGA2P10, ENSG00000279758, AC022558.3, RN7SL417P, ENSG00000259570, LOC727751, ENSG00000259544, AC021739.5, AGBL1, LOC105370954, LINC00052, AC103871.1, NTRK3, ENSG00000259676, ACAN, HAPLN3, RLBP1, AC133637.2, RHCG, PLIN1, ENSG00000259746,
FES, PRC1-AS1, CRAT37, ENSG00000258540, AC116903.1, ENSG00000259064, ENSG00000258741, AC106028.3, ENSG00000258611, ENSG00000258971, ENSG00000287328, ENSG00000280291, SCDAL, ENSG00000250825, SPATA8-AS1, AC015722.1, LOC100421087, PGPEP1L, ENSG00000261054, TTC23-AS1, ENSG00000259257, RN7SL484P, ENSG00000259655, DNM1P46, CERS3,
ENSG00000259205, LOC102723335, AC015712.4, ENSG00000272639, AC090907.3, AC019254.2, ENSG00000289271, RNU6-807P, OR4F14P, Z69666.1, ENSG00000290010, MIR3176, ENSG00000282907, Z92544.2, MSLNL, SOX8, CEROX1, AC009041.3, ENSG00000260403, AC120498.6, AC120498.10, ENSG00000280062, TMEM204, AL031710.2, HS3ST6,
SNORA10, NOXO1, NPW, MIR1225, PKD1-AS1, ECI1-AS1, AC106820.6, NTN3, SNORA3C, FLYWCH1-AS1, AC004233.2, OR1F2P, OR2C1, NLRC3, AC006111.2, ENSG00000261442, ENSG00000285567, VPS51P1, ENSG00000267182, AC006112.1, AC018767.3, TMEM114, ENSG00000260350, AC087190.1, RPL21P119,
LINC01195, ENSG00000261647, ENSG00000280153, AC007220.1, PRM1, APOLTP, ENSG00000260488, AC007601.2, ENSG00000262801, AC003009.1, ENSG00000290391, KIAA2013P1, PKD1P6, AC126763.1, MIR3180-4, AC026401.2, AF001548.2, MIR6511A3, ENSG00000260405, ENSG00000279410, ENSG00000279747, IQCK-AS1, ENSG00000263237, ENSG00000275908, ZP2,
ENSG00000257403, AC005632.5, RRN3P1, ENSG00000290675, AC009019.2, AC099482.2, LINC01567, SLC5A11, C16orf82, AC092725.1, LOC100128079, RNU6-159P, ENSG00000250982, ENSG00000271495, LAT, ENSG00000260413, NPIPB11, SPN, TLCD3B, ENSG00000258130, ENSG00000278887, ENSG00000290693, ENSG00000280137, SEPTIN1, RNU7-61P,
ENSG00000261332, ENSG00000261487, PYDC1, ITGAX, ENSG00000261245, AC093520.1, COX6A2, AC026471.5, ENSG00000260472, ENSG00000291271, ENSG00000261727, ENSG00000259990, ENSG00000283065, ENSG00000261197, ENSG00000262561, ENSG00000261608, AC023824.1, ENSG00000261299, AGGF1P6, ENSG00000269622, ENSG00000259996, C2orf69P1, RNA5SP412, AC092368.3, ENSG00000280376,
ENSG00000260782, ENSG00000260889, RNA5SP425, AC096996.3, AC096996.2, AC026470.3, LOC105371240, LOC100130602, BRD7, AC007493.2, LOC124903770, ENSG00000205414, AC009166.1, ENSG00000260057, ENSG00000261190, AC009039.1, AC026462.4, CHD9NB, ENSG00000279741, ENSG00000280027, AC007496.1, ENSG00000283304, AC106742.1, ENSG00000259725, LOC105371279,
ENSG00000278928, CES5A, ENSG00000291105, MT1M, ENSG00000205360, MT1IP, CETP, CFAP69P1, CCL17, ENSG00000260828, MTCH2P3, AC009107.1, RN7SL143P, RPS15AP34, ENSG00000260658, ENSG00000260068, LINC02126, ENSG00000246898, BEAN1, CMTM1, AC010542.5, ENSG00000289353, TERB1, ENSG00000288854, CES3,
ENSG00000289415, B3GNT9, FBXL8, HSF4, ENSG00000265690, SLC9A5, KCTD19, AGRP, ENSG00000280214, ENSG00000262141, LCAT, ENSG00000241334, ENSG00000271129, ENSG00000260914, NQO1-AS1, MIR140, ENSG00000221514, ENSG00000279815, ENSG00000279122, ENSG00000261348, ENSG00000262008, RNU6-1061P, AC009075.1, ENSG00000260848, ENSG00000240338,
LOC100506281, CHST6, RNA5SP430, ENSG00000261313, RPL18P13, MIR4719, SYCE1L, AC009139.1, LINC02131, LOC112268165, ENSG00000280190, AC092376.3, AC092376.1, ENSG00000279378, LINC01228, ENSG00000260706, AC092718.4, MIR4720, ENSG00000279681, HSD17B2, NECAB2, KCNG4, AC010551.2, GSE1-AS1, AC092127.1,
AC018695.6, AC018695.9, LOC100422319, AC018695.8, MIR6774, FOXC2, ENSG00000260944, FOXL1, AC093519.2, LOC101928682, NR3C1P1, AC134312.3, AC134312.4, AC134312.1, ENSG00000289563, ENSG00000260420, AC134312.6, AC135782.2, CDH15, AC092120.1, ENSG00000262920, RPH3AL-AS1, AC087392.3, AC087392.5, ENSG00000263017,
NXN, MIR3183, AC144836.1, ENSG00000262777, SERPINF1, AC090617.3, ENSG00000280333, ENSG00000279340, AC090617.1, LOC101927839, AC006435.3, MIR1253, hsa-mir-1253, OR1R1, OR3A2, TRPV1, ENSG00000262903, SPNS2, ENSG00000229782, RPS12P29, ENSG00000230201, USP6, AC087500.2, LOC339166, PITPNM3,
RNA5SP435, ENSG00000274114, ENSG00000290366, XAF1, ALOX12, SLC16A11, ENSG00000289977, ENSG00000261915, FGF11, ENSG00000272884, SENP3, ATP1B2, ENSG00000214999, HES7, LINC00324, CTC1, ENSG00000289984, AC005323.1, TMEM220, TMEM220-AS1, ENSG00000285220, AC015908.3, AC015908.2, SHISA6, MYOCD-AS1,
ENSG00000280168, ENSG00000230647, MIR4731, TBC1D26, ENSG00000227018, RNA5SP436, ENSG00000179277, AC015922.2, ENSG00000237057, ENSG00000290377, ENSG00000243686, ENSG00000265401, AC022596.2, ENSG00000128438, ENSG00000290698, LLGL1, KRT16P4, ENSG00000227077, ENSG00000154874, ENSG00000291090, ENSG00000262262, SLC5A10, EPN2, EPN2-AS1, AC015726.1,
MEIS3P2, ENSG00000231258, OLA1P2, ENSG00000265099, SPECC1P2, ENSG00000264617, LINC02002, LOC105371597, ENSG00000284263, ENSG00000284300, MTND4LP8, ENSG00000264431, ENSG00000263433, TUFMP1, AC129926.2, ENSG00000263368, ITM2BP1, ENSG00000290973, ENSG00000263604, KRT18P55, SEBOX, FOXN1, UNC119, AC024267.5, SEZ6,
ENSG00000264031, RNU6-920P, SLC6A4, ENSG00000264943, ADAP2, AC138207.9, ENSG00000290858, MIR365BHG, AC007923.4, SUZ12, ENSG00000277511, ENSG00000265794, C17orf75, AC079336.1, AC079336.4, ENSG00000279781, SPACA3, TLK2P1, AC024610.2, LOC105371735, ENSG00000265356, CCL2, AC004223.4, UNC45B, SLFN12,
SLFN13, ENSG00000267046, ENSG00000267592, RASL10B, RDM1, LYZL6, AC243829.2, TBC1D3JP, LOC105371749, ENSG00000275613, AC243585.1, YWHAEP7, NPEPPSP1, MIR4726, LOC105371762, ENSG00000265428, ENSG00000277426, RDM1P5, CACNB1, STAC2, ENSG00000265460, MIR4728, ENSG00000264663, CSF3, SNORD124,
RARA-AS1, ENSG00000279806, LOC105371773, ENSG00000279775, KRT24, KRT26, KRT27, KRTAP4-8, KRTAP4-16, ENSG00000251439, KRTAP16-1, KRT34, KRT32, KRT16, ENSG00000289252, KRT17, KRT42P, RNA5SP442, HSPB9, AC099811.4, ENSG00000289579, AC067852.3, AC100793.4, AOC3, RNU2-4P,
ARL4D, MEOX1, SOST, FAM215A, ENSG00000267166, AC007993.2, PYY, LOC124904152, FAM171A2, ADAM11, FMNL1, ENSG00000267121, FMNL1-AS1, AC003070.1, SPPL2C, ENSG00000261575, ENSG00000291018, ARL17A, RPRML, CDC27, AC018521.3, AC018521.4, ENSG00000289599, AC004477.2, AC036222.1,
HOXB-AS1, HOXB6, LINC03057, HOXB13, AC091179.1, AC091180.3, ENSG00000279036, PPP1R9B, ENSG00000278963, AC005921.4, WFIKKN2, AC091062.1, LINC01982, ENSG00000262271, KIF2B, SMIM36, LOC100418888, ANKFN1, AC106858.1, AC004584.1, ENSG00000279281, RNU7-134P, CCDC182, OR4D2, AC005962.1,
HSF5, ENSG00000266561, AC025521.1, MIR301A, ENSG00000267526, RPL32P32, SEPTIN7P12, LOC107984970, RNU6-623P, RN7SL606P, KRT18P61, RN7SL448P, AC005746.3, AC018628.2, MARCHF10-DT, ENSG00000264907, ENSG00000272383, DNAJB6P8, AC015923.1, LOC105371856, ENSG00000264813, EEF1DP7, GH2, ENSG00000285947, SCN4A,
ICAM2, ENSG00000265982, ENSG00000264057, ENSG00000264630, CACNG5, RPL36AP48, AC007448.3, AC110921.1, ENSG00000279917, LOC101928045, AC005332.6, AC005332.5, AC005332.7, AC005332.2, AC005495.2, LINC01497, AC011990.1, ENSG00000267471, LINC00469, CD300A, CD300LD, GRIN2C, FADS6, AC022211.1, FOXJ1,
QRICH2, ENSG00000267518, ST6GALNAC1, ENSG00000274051, LOC400622, AC021683.5, LINC01987, ENSG00000279600, ENSG00000267355, ENSG00000289689, LOC400627, BAIAP2-DT, MIR657, MIR3065, MIR338, AC110285.2, MIR4740, MIR3186, NOTUM, UTS2R, AC132938.2, ENSG00000279066, AC124283.3, ENSG00000265136, ENSG00000262147,
AC024361.1, AC130371.2, ENSG00000264179, AP000894.3, ENSG00000263551, ENSG00000263396, AP005262.2, ENSG00000264189, AP005136.3, ENSG00000265907, ENSG00000250933, ENSG00000215368, AKAIN1, ENSG00000285575, ENSG00000265316, EPB41L3, TMEM200C, LOC121725015, AP001021.3, L3MBTL4-AS1, ENSG00000279885, L3MBTL4, AP005205.1, LAMA1, ENSG00000266149,
COP1P1, ENSG00000225212, AP005432.2, ENSG00000264644, RNA5SP450, AP005209.2, ENSG00000264876, AP006219.1, ENSG00000265038, AP001180.4, ENSG00000264714, AP005229.2, LINC01928, AP001120.1, AP005137.1, ENSG00000267661, ENSG00000266995, ENSG00000280302, ENSG00000289550, AP001029.1, AP005482.2, AP002505.1, AP005131.3, MC2R, ANKRD20A5P,
CYP4F35P, RNU6-1021P, ENSG00000264570, ANKRD30B, LINC01906, AP005121.2, AP005901.2, AP005901.6, LOC124900410, GREB1L-AS1, LOC124900411, AC091588.1, ENSG00000289624, LINC02958, WBP2P1, ENSG00000263862, CDH2, DSC3, AC012417.1, ENSG00000289619, LRRC37A7P, ENSG00000289064, AC015563.2, KLHL14, AC015967.1,
AC090229.1, AC015961.2, CELF4, LOC124904288, PIK3C3, SYT4, AC021517.2, LOXHD1, ST8SIA5, ST8SIA5-DT, LOC124904294, ELOA3BP, ENSG00000287673, RNA5SP456, ENSG00000267764, AC100778.2, LINC02837, ADAD1P2, MIR4320, RPLP0P11, MAPK4, SS18L2P2, LINC01917, C18orf54, STARD6,
LINC01929, LOC105372126, AC009271.1, LINC01905, AC006305.2, ENSG00000267146, ST8SIA3, AC027097.2, LOC105372143, AC104365.3, GRP, AC090213.1, CCBE1, AC010776.2, AC010776.3, RN7SL342P, MC4R, ENSG00000267153, ENSG00000288800, AC090409.2, SERPINB5, AC036176.3, HMSD, DOK6, ENSG00000265946,
CBLN2, NETO1, ENSG00000263958, ENSG00000278902, RN7SL551P, DIPK1C, TSHZ1, ENSG00000266774, LOC107985177, AC090338.1, AC103808.2, LOC105372209, ENSG00000280205, ENSG00000266312, LINC01029, AC107892.1, AC087399.1, AC091027.3, ENSG00000286296, ENSG00000267287, AC021594.1, AC021594.2, AC114341.1, RBFADN, PARD6G-AS1,
PARD6G, OR4G3P, AC010641.2, AC010641.1, RNA5SP462, SHC2, PALM, PLPPR3, CNN2, ENSG00000290166, AC005329.3, GAMT, ABHD17A, PEAK3, LINGO3, AC005258.2, MIR7108, AC092068.3, ENSG00000267063, AC119403.1, S1PR4, ENSG00000289471, CELF5, ENSG00000280103, ENSG00000266959,
ENSG00000279590, GIPC3, ZFR2, NMRK2, FSD1, MIR4746, AC011498.2, MIR4747, LOC105372253, SLC25A41, DENND1C, TNFSF9, RPL7P50, AC008760.2, MIR6791, ENSG00000283679, ENSG00000267952, CAMSAP3, STXBP2, AC008763.1, TRAPPC5, TGFBR3L, AC010336.6, MARCHF2, MYO1F,
ENSG00000267418, ENSG00000270614, ZNF266, ENSG00000287275, ZNF560, AC008567.2, COL5A3, P2RY11, ENSG00000266978, ICAM4, AC011461.1, S1PR5, AP1M2, MIR199A1, CARM1, ANGPTL8, TMEM205, CNN1, RPL28P5, AC010422.2, GNG14, FARSA-AS1, ENSG00000267417, AC007787.1, STX10,
CACNA1A, ENSG00000267582, SMIM46, AC008569.2, YPEL5P4, ENSG00000256210, OR7A17, OR7A11P, TEKTL1, OR1I1, SYDE1, OR10B1P, NOTCH3, ENSG00000279716, LOC100422106, ENSG00000267241, OR10H2, OR10H5, ENSG00000273782, ENSG00000291059, CYP4F36P, ENSG00000267609, OR1AB1P, KLF2-DT, ENSG00000290070,
AC008764.7, AC020908.1, DDA1, CCDC194, HMGB3P29, AC010319.5, NIBAN3, UNC13A, IL12RB1, ENSG00000267629, CILP2, ZNF90, ENSG00000224864, ZNF738, LOC105372321, AC123912.4, AC123912.2, MTDHP3, MTDHP4, CCNYL6, ZNF208, ENSG00000269504, MTDHP5, AC073539.3, ZNF729,
LINC01785, ENSG00000270475, AC022145.1, ZNF728, VN1R92P, VN1R93P, SLC25A1P5, ENSG00000290593, ENSG00000267623, AC005394.1, AC011474.3, AC011474.2, AC008798.3, AC005597.1, ENSG00000267760, AC008992.1, LINC01837, ENSG00000290058, RPL31P60, WDR88, SLC7A10, AC008738.3, ENSG00000243864, LINC02965, ENSG00000269037,
LOC124904701, FXYD1, ENSG00000279619, FAM187B2P, HAMP, ENSG00000288731, ENSG00000289246, ZBTB32, ARHGAP33, TEX14BP, ENSG00000280194, LRFN3, AF038458.2, COX7A1, ENSG00000266973, CTBP2P7, ENSG00000279936, ENSG00000289748, WDR87BP, AC011479.2, PPP1R14A, AC011479.4, RYR1, AC022144.1, ENSG00000269172,
ENSG00000213926, LRFN1, AC005393.1, ENSG00000275395, MIR641, SHKBP1, ENSG00000268797, CYP2B7P, ENSG00000224476, AC011462.2, ENSG00000269800, ENSG00000239736, ENSG00000268997, ENSG00000269354, CEACAM7, GRIK5, POU2F2, ENSG00000254887, MIR4323, RNU4-60P, CEACAMP1, PSG11, CEACAMP10, XRCC1, PINLYP,
ENSG00000268361, AC115522.1, MIR8085, ENSG00000267346, GPR4, AC074212.1, FOXA3, NANOS2, PGLYRP1, ENSG00000268401, ENSG00000268879, ENSG00000277748, AC007193.2, ENSG00000278797, HNRNPMP2, ENSG00000269014, INAFM1, MEIS3, AC073548.2, SLC8A2, SNORD23, TPRX2, AC008403.3, AC022154.1, FUT2,
RNU6-317P, BCAT2, AC026803.1, MIR6798, CGB2, ENSG00000268669, ENSG00000269009, AC011495.2, CPT1C, MIR4749, AC018766.1, LOC124904802, ENSG00000269179, ENSG00000269540, AC008655.2, SPIB, MYBPC2, ASPDH, SNORD88C, KLK4, ENSG00000228674, KLK7, KLK11, KLK12, AC063977.6,
MIR8074, VSIG10L, NIFKP6, ENSG00000268711, CEACAM18, SIGLEC6, ENSG00000269130, ZNF175, ENSG00000289967, HAS1, ZNF649, ZNF350-AS1, ZNF528, ZNF528-AS1, ENSG00000255875, ERVV-2, ZNF415, VN1R4, BIRC8, ZNF813, MIR518B, MIR520H, CACNG8, TARM1, ENSG00000249189,
LILRB5, LAIR1, ENSG00000237955, TTYH1, CDC42EP5, LILRP2, KIR2DL4, TNNI3, ENSG00000268729, COX6B2, IL11, ENSG00000279063, SSC5D, CCDC106, ENSG00000242411, EDDM13, SMIM17, PEG3, ZIM2, RPL7AP69, AC010326.3, ENSG00000270804, ZNF135, MIR6806, LINC02560,
ALKAL2, LOC105373346, AC116609.2, SNTG2, SNTG2-AS1, MYT1L, ENSG00000289941, AC018685.2, LINC01250, AC019118.2, ENSG00000225234, AC108488.1, DCDC2C, SOX11, LINC00487, U91324.1, ENSG00000235665, AC093904.4, ENSG00000244310, AC104794.5, CYS1, LOC124900536, ENSG00000230154, AC012456.2, MIR4262,
AC011897.1, AC130710.1, ENSG00000226041, AC104623.1, ENSG00000279663, RN7SKP168, AC079148.2, NT5C1B, NT5C1B-RDH14, OSR1, ENSG00000280390, APOB, AC012506.3, WDCP, ENSG00000276087, AC008073.1, RNU6-936P, AC013267.2, ENSG00000218682, RPS2P15, ENSG00000231655, DRC1, AC015977.2, EMILIN1, ENSG00000236099,
UCN, ENSG00000213453, LOC105374378, AC104695.4, TOGARAM2, PCARE, LOC101929386, ENSG00000278908, CAPN13, CAPN14, SRD5A2, LINC01946, NLRC4, ENSG00000279544, MYADML, RNU6-1116P, ENSG00000225402, ENSG00000235848, ENSG00000280276, ENSG00000213594, RNU6-851P, ENSG00000225900, ENSG00000252473, ENSG00000288992, LOC101929667,
ENSG00000236533, HAAO, ENSG00000232202, ENSG00000289272, ENSG00000276048, ENSG00000225156, BCYRN1, ENSG00000201010, MIR548BA, CRTC1P1, FTH1P6, MIR4431, AC008280.3, TSPYL6, AC092839.2, ENSG00000231334, AC104781.2, RNU7-81P, RNU6-433P, ENSG00000289529, RNU1-32P, AC007381.2, SNORA70B, ENSG00000234624, LOC100422418,
RNU6-1145P, AC092155.1, LOC105374769, MIR4433B, MIR4433A, LOC124906140, ENSG00000172974, ENSG00000280257, MEIS1-AS2, ENSG00000230525, AC007403.1, PLEK, ENSG00000203395, ENSG00000214525, SMANTIS, ADD2, ANKRD53, RNU6-105P, CYP26B1, RNU2-39P, AC012366.1, TPRKB, ENSG00000271536, ENSG00000279181, ENSG00000279201,
NECAP1P2, ENSG00000264324, LBX2-AS1, ENSG00000108442, EVA1A-AS, ENSG00000230477, ENSG00000229385, MIR4264, LINC01815, ST6GALNAC2P1, AC106874.1, ENSG00000235463, ENSG00000270532, CD8B, ENSG00000291013, ENSG00000289429, RGPD2, MTATP8P2, MIR4780, ENSG00000288734, FOXI3, EIF2AK3-AS1, IGKV4-1, IGKV5-2, IGKV1-22,
KMT5AP2, ENSG00000227497, GXYLT1P7, ENSG00000213355, SOWAHCP5, ENSG00000232594, RN7SL210P, ENSG00000291176, ENSG00000231584, ITPRIPL1, AC092636.1, RNA5SP101, ENSG00000270252, RNU7-96P, ATP5F1BP1, LINC02611, LOC105373508, AC092168.2, SNORD89, PRCPP1, AC093894.1, ENSG00000205716, ENSG00000277527, LOC124900520, POU3F3,
AC018730.1, ROSSALIND, ECRG4, AC018878.1, ENSG00000213295, RPL27AP4, CD8B2, ENSG00000229360, SULT1C3, SULT1C5P, GMCL1P2, MIR4266, ACTR1AP1, ACOXL, ENSG00000227842, NDUFB4P6, ENSG00000231747, NT5DC4, IL36A, ENSG00000234174, ENSG00000234997, ENSG00000225398, PGM5P4-AS1, AC110769.1, AC064856.1,
ENSG00000236255, LINC01956, EN1, STEAP3-AS1, SCTR-AS1, ENSG00000286481, CNTNAP5, CNTNAP5-DT, AC019159.2, AC012508.1, AC012508.2, LOC105373604, CYP27C1, PROC, ZFP91P1, ENSG00000286873, RPL21P34, ENSG00000291116, RPL22P7, POTEF, MED15P9, KLF2P2, FAR2P2, MED15P3, ENSG00000284659,
MIR4784, ENSG00000224679, AC093838.1, GRAMD4P8, TOMM40P4, AC093787.2, ENSG00000226886, MIR663B, YBX1P7, AC010974.1, MIR3679, RNA5SP104, TMEM163, ENSG00000287463, LCT-AS1, MANEALP1, ENSG00000287147, AC013265.1, ENSG00000229131, AC078851.1, RN7SL283P, ENSG00000236440, RRN3P4, ENSG00000275372, ENSG00000232606,
ENSG00000287115, RPL6P5, ENSG00000198526, AC018678.1, RNU6-601P, LINC01931, AC104777.1, AC023469.2, ENSG00000213201, AC018731.1, ENSG00000283228, ENSG00000226213, AC009227.2, RNA5SP107, MTND5P30, LINC01876, AC074099.1, ENSG00000283436, GALNT5, ERMN, AC013731.1, AC005042.2, DAPL1, ENSG00000226878, SLC4A10,
FAP, SCN3A, SCN2A, CSRNP3, ENSG00000236107, SCN9A, G6PC2, AC007556.1, LOC124900531, ENSG00000214369, MYO3B-AS1, ENSG00000224553, ENSG00000234061, ENSG00000288958, AC104088.3, ENSG00000232555, ALDH7A1P2, ENSG00000270799, AC093459.1, HOXD10, HOXD3, AC009336.1, RNU6ATAC14P, ENSG00000237053, AC092162.2,
ENSG00000227241, CCDC141, AC093911.1, AC068196.1, FRZB, ENSG00000177855, ENSG00000226410, ZSWIM2, ENSG00000224063, ENSG00000226553, ENSG00000289205, LOC729141, ENSG00000213601, AC013439.2, RN7SKP179, TMEFF2, AC104823.1, LINC01827, AHCYP5, AC020550.2, AC016746.1, SEPHS1P6, AOX1, ENSG00000224672, CFLAR-AS1,
MPP4, RPS2P16, RNU6-440P, AC079354.3, PSMA2P3, AC079354.2, SUMO1, SNORD70, LOC124900525, CTLA4, AC009965.1, LOC124907968, RN7SKP178, ENSG00000279220, VPS26CP1, MIR3130-2, MIR3130-1, AC007879.2, ENSG00000229647, RNU6-664P, ENSG00000213082, RPL9P14, CRYGB, CRYGA, AC016743.1,
ENSG00000237194, AC007038.2, RPL6P6, AC108066.2, VWC2L, ENSG00000177261, AC092844.1, LOC102724849, ENSG00000288791, LINC01963, RUFY4, MIR6513, PRKAG3, WNT6, CDK5R2, LINC01494, ENSG00000284820, PTPRN, ENSG00000232789, AC053503.4, ENSG00000280323, SPEGNB, LOC124908064, ENSG00000288902, AC011233.2,
ENSG00000290000, PAX3, CCDC140, ENSG00000228670, ENSG00000224121, SCG2, FAM124B, MIR4439, ENSG00000289265, SCYGR1, RNU6-624P, RNY4P19, CAB39, GPR55, C2orf72, B3GNT7, AC017104.3, SNORA75, ENSG00000251485, ECEL1, PRSS56, CHRND, CHRNG, RN7SL359P, UGT1A12P,
UGT1A5, UGT1A4, DNAJB3, AC006037.1, ENSG00000237784, ENSG00000231032, ACKR3, AC112721.2, KLHL30, HES6, ENSG00000286160, AC145625.2, GPR35, ENSG00000274977, KIF1A, GAL3ST2, ENSG00000237940, ENSG00000289556, ENSG00000224160, DEFB125, RPS10P5, ANGPT4, RSPO4, ENSG00000215388, SIRPB2,
TMC2, CPXM1, TMEM239, GNRH2, UBOX5-AS1, AL356414.1, LINC01433, PROKR2, LINC00658, LOC124904863, ENSG00000215589, SYNCRIPP1, ENSG00000215586, RNU105B, LAMP5, LAMP5-AS1, PAK5, PGAM3P, MACROD2-IT1, OTOR, ENSG00000218902, RPL15P1, RNA5SP476, EEF1A1P34, LOC124904880,
RPL17P1, ENSG00000243810, AL121759.1, ENSG00000226875, RN7SKP140, ENSG00000233492, ENSG00000279082, SLC25A6P1, FOXA2, SSTR4, LINC00656, RNA5SP478, CSTL1, CST8, AL109954.1, CST13P, LOC124904965, LINC01721, CST7, AL035252.3, AL121772.3, FAM182A, AL121904.2, LOC110467521, DUX4L32,
ENSG00000282949, DEFB116, DEFB119, DEFB123, LINC00028, RNU6-384P, AL110115.2, ABALON, RNU1-94P, HCK, TSPY26P, LOC119746555, BPIFB6, BPIFB3, BPIFA2, BPIFA3, AL121901.1, AL356299.2, ENSG00000181741, AL109923.1, MAP1LC3A, AL356652.1, ENSG00000261582, ENSG00000204183, C20orf173,
ENSG00000224497, RNU4-40P, RNU6-937P, ENSG00000289373, GHRH, ENSG00000228234, AL031651.1, AL359555.2, BPI, AL391095.3, AL035665.2, RNU2-52P, MIR6871, RPL23AP81, ENSG00000272407, EMILIN3, ENSG00000288843, PTPRT, PTPRT-DT, Z98752.1, PI3, ENSG00000243995, RBPJL, WFDC8, RPL13P2,
ENSG00000215452, ENSG00000283757, AL031666.3, RNU7-173P, AL357558.1, SNORD12B, ENSG00000290421, RN7SL672P, MIR3194, ENSG00000287511, ENSG00000233347, RNU7-14P, AC006076.1, AL133335.1, RNU4ATAC7P, ENSG00000235166, RNA5SP487, ENSG00000228601, ENSG00000280387, FAM209B, AL109806.2, AL157414.2, AL157414.1, AL157414.4, MIR4325,
MTND1P9, AL035541.1, AL354984.2, ENSG00000270411, ENSG00000124224, APCDD1L, APCDD1L-DT, AL050327.1, AL132655.2, MIR296, ENSG00000276722, ENSG00000276859, ENSG00000225806, TUBB1, RNU7-141P, MIR4533, MIR548AG2, ENSG00000289577, GATA5, AL117379.1, ENSG00000272259, AL096828.6, AL096828.1, MIR124-3, MIR3196,
SRMS, TNFRSF6B, ENSG00000273047, ZBTB46, MIR1914, AL355803.1, ENSG00000286146, CR392039.4, RN7SL52P, ENSG00000278106, ENSG00000290523, ENSG00000278678, IGHV1OR21-1, MIR3156-3, ANKRD20A11P, ANKRD20A18P, RBM11, AP001172.1, NEK4P1, ENSG00000278181, AF240627.1, ENSG00000215353, RPL10P1, LINC01697, ENSG00000215317,
AF124730.1, ENSG00000174680, KRTAP11-1, AP000290.1, CLIC6, ENSG00000229761, AF015720.1, ENSG00000234008, ENSG00000226054, ATP5MFP1, ENSG00000237646, RIPPLY3, KCNJ6, DSCR4, DSCR8, AP001434.1, ENSG00000231123, RPSAP64, SNORA62, B3GALT5-AS1, YRDCP3, AL773573.1, ENSG00000280109, MX2, AP006748.1,
PCSEAT, AP001625.1, AP001626.1, PDE9A, LINC01668, LINC01679, ENSG00000288593, ENSG00000213440, PWP2, AP001063.1, TRPM2, LOC124905068, ENSG00000289857, KRTAP10-8, AL133499.1, LINC00316, COL18A1-AS1, MIR6815, AP001476.3, AP001469.1, LOC128092249, DIP2A-IT1, DUXAP8, AP000547.3, TPTEP1,
GAB4, ENSG00000236325, ENSG00000232305, LOC101929372, ENSG00000236890, ENSG00000271275, CA15P1, CLTCL1, ENSG00000287146, AC000067.1, SEPT5-GP1BB, GP1BB, MIR1306, ENSG00000284060, LOC107985532, MIR301B, MIR130B, AP000553.9, ENSG00000253242, ENSG00000275361, ENSG00000236118, ENSG00000233720, ENSG00000224465, IGLV6-57, IGLV10-54,
LOC100533679, AC245060.2, IGLV1-47, IGLVVII-41-1, ENSG00000253338, ENSG00000232350, IGLV3-22, IGLV3-19, ENSG00000231392, ENSG00000237127, IGLL5, ENSG00000211674, IGLC1, ENSG00000234928, ENSG00000278655, ENSG00000291299, SMARCB1, ENSG00000225282, UPB1, ADORA2A-AS1, LOC124905092, AL022323.3, AL022323.5, AL022323.2, ENSG00000271181,
MYO18B, RN7SKP169, LINC02559, SEZ6L, LOC105372971, MIR548J, ENSG00000213707, CRYBB1, CRYBA4, MIAT, Z99774.1, ENSG00000275942, ENSG00000276991, AL008638.3, AL049536.1, MIR3199-1, MIR3199-2, TTC28, EMID1, AL031186.1, LOC102723305, AC005529.1, LIF-AS1, RNF215, RNU6-564P,
AC004832.5, LOC107985579, SEC14L6, ENSG00000225774, MIR3200, AL008719.1, SLC5A1, AP1B1P1, C22orf42, ENSG00000254127, RFPL3, ENSG00000289873, IGLCOR22-2, ENSG00000274617, SYN3, HMGXB4, MIR3909, APOL4, MIR6819, Z82215.1, AL022313.2, LOC100500719, AL022313.4, TMPRSS6, C1QTNF6,
SSTR3, ENSG00000272694, ELFN2, RNU6-900P, AL022322.1, AL022322.2, ENSG00000286440, AL021707.4, APOBEC3D, ENSG00000225720, APOBEC3H, ENTHD1, RPL7P52, ENSG00000235513, CSDC2, LOC105373044, MEI1, SHISA8, TNFRSF13C, CYP2D6, RN7SKP80, ENSG00000274717, SCUBE1-AS2, Z82214.1, SCUBE1-AS1,
SCUBE1, SHISAL1, LINC00207, LOC101927551, ENSG00000289160, GRAMD4, MIR3201, TAFA5, LOC124905143, MIR3667, MIR3667HG, Z97192.4, ENSG00000226954, ZBED4, PANX2, ARSA, ENSG00000289244, LINC01986, CRB3P1, ENSG00000230398, ENSG00000287720, CD24P5, ENSG00000291007, CAV3, ENSG00000199815,
LOC124900561, ENSG00000224808, SRGAP3-AS2, SRGAP3-AS3, ENSG00000235338, CPNE9, RNU6-882P, MIR885, SLC6A1-AS1, LOC102723663, AC022001.2, RN7SL147P, SYN2, CRIP1P1, AC034198.2, ENSG00000231362, ENSG00000238138, VN1R20P, FGD5P1, ENSG00000287059, TPRXL, ENSG00000268279, AC093496.1, MIR4270, ENSG00000213383,
AC099753.1, ZNF385D, FCRL4P1, SALL4P5, C11orf98P3, RNU6-922P, ENSG00000229421, ENSG00000235493, RBMS3-AS2, ENSG00000287774, CNN2P6, POLE4P1, RNA5SP128, ARPP21-AS1, ITGA9, DLEC1, DLEC1P1, DDTP1, SCN10A, ENSG00000231243, SNORA6, ENTPD3, RPL36P20, ENSG00000285539, CCDC13-AS1,
KRABD1, ENSG00000273291, AC092042.4, RPL18AP9, ENSG00000271192, AC006058.3, MIR138-1, TOPAZ1, ENSG00000236869, ZNF501, ENSG00000224094, ENSG00000232455, ENSG00000226933, CCR2, ENSG00000288718, PRSS43P, CAMP, FBXW12, MIR6890, C3orf62, AC105935.2, ENSG00000207922, SLC38A3, LOC101928965, TNNC1,
ITIH1, ITIH4, ENSG00000279144, LRTM1, ENSG00000240708, ERC2, ENSG00000283511, RPL27P9, FAM3D, RPL10AP6, SYNPR, RNA5SP134, SYNPR-AS1, ENSG00000224479, PSMD6-AS2, AC012557.1, ENSG00000241572, ILF2P1, RPL17P17, RN7SL482P, RPLP0P8, RNA5SP135, TAFA4, LMOD3, ENSG00000240265,
AC112219.1, ENSG00000242960, LINC02047, ENSG00000241022, ZNF717, ROBO2, ENSG00000242828, ENSG00000242195, AC092825.1, LINC00971, PPATP1, MIR4795, LOC128031834, AC109129.1, STX19, ENSG00000234629, LINC00879, RPL18AP8, ENSG00000244653, ENSG00000250562, AC078828.1, AC069222.1, MIR3921, ENSG00000252989, ABRAXAS1P1,
ENSG00000242573, RDUR, AC117435.1, DUBR, LINC00635, HHLA2, MYH15, RETNLB, LOC124906382, RNU6-1236P, ENSG00000241257, LINC01205, ENSG00000230618, RPSAP29, ENSG00000289069, TAGLN3, MIR567, SLC9C1, CD200, CCDC80, DNAJB1P2, LOLI1, LINC02044, CFAP44, ENSG00000241529
